microRNA set: Pdzd8
Species: Mus musculus
Database: miEAA, NPInter mature

microRNAs (11):
mmu-miR-144-3p, mmu-miR-154-3p, mmu-miR-183-3p, mmu-miR-203-3p, mmu-miR-21a-3p, mmu-miR-325-3p, mmu-miR-466l-3p, mmu-miR-470-3p, mmu-miR-742-3p, mmu-miR-763, mmu-miR-872-3p
